# ARNT (aryl hydrocarbon receptor nuclear translocator)

Organism: Homo sapiens
Source: ChEA3, ReMap ChIP-seq library
Content: genes near the strongest ChIP-seq peaks of the factor, merged over experiments

Putative targets (1454):
ZMYND8, NEAT1, MIR612, PARD6B, MIR4669, TLCD1, TRIM7, NEK8, SHC1, CKS1B, MIR4505, EFNA1, MIR4258, SNORD4B, SNORD42A, TMEM107, SNORD4A, BORCS6, FLAD1, LINC01962, SNORD118, RIPOR3, DPM2, SNORD42B, ZNF217,
SLC50A1, CD63, TRIM41, PFDN4, MIR4638, VAMP2, RNU7-14P, LINC00885, MALAT1, CRABP2, PIP5KL1, RPL23A, H2BC8, H2AC8, PPP1R14B, BCAS1, FKBP2, H4C5, MARCHF9, RAB34, DPM3, RDH5, NAB2, CCDC106, MED13L,
MIR4756, CDK4, PPP1R9B, AGAP2, PRRC2B, ZNF581, ZNF580, NEMP1, H3C6, TBX2, NFIC, H2BC7, H2AC7, PER1, CCDC9, H3C4, LENEP, EFNA3, ITGA7, BLOC1S1, LINC00963, RARG, KAZALD1, TBX2-AS1, PLCB3,
LINC02875, PLEC, GATA3, PYGO2, TSPAN31, LINC02288, GATA3-AS1, BMP7, ID1, VEGFB, RAPGEF3, METTL25B, ISG20L2, UPK2, BCL9L, MIR5188, MIR3193, IRF2BPL, RNU6-384P, HSPB1, ST6GALNAC4, NCOA3, RNU6-563P, UBC, SGCA,
ZNF784, RARA, TRAF4, GINS2, CBX8, WIPI1, EFNA4, BMP7-AS1, H4C8, GPR37L1, NACA2, RNU6-497P, ZBTB7B, GDF11, RN7SL391P, SAMD14, DNAJC4, SHANK2, HM13-AS1, TNFRSF1A, LINC01977, NDST1-AS1, NDST1, LINC01816, H1-3,
VILL, PAK4, RN7SL688P, RNU6-927P, RAPGEF1, SLC48A1, SCN4B, TLCD3B, HEXIM1, BHLHE40-AS1, HOXC10, HOXC-AS3, INAFM1, H4C4, RNU1-108P, TRPT1, NUDT22, HNRNPF, U2AF2, BHLHE40, HOXC6, ALDOA, MBTPS1, LRRC25, MIR4492,
HOXB1, MIR196A2, PLCD1, GRINA, CYP27B1, MRPL24, KDM6B, ATF4, FOS, HEXIM2, JUNB, PBXIP1, DNAJB1, KIAA0513, PROCA1, ST6GALNAC6, MIR639, HOXC9, BCAS4, XBP1, RNU1-52P, MIR6737, CUEDC1, CREB3L4, RAI1,
KRT8, RNVU1-34, CIRBP, SSBP4, SLC39A1, KRTCAP2, NES, ITGB7, KRT18, SFXN3, BBC3, HOXC-AS2, PDZD7, TRIM46, MIR5684, LINC01522, AURKB, MIR6787, H4C6, MIR5580, GRHL2, SPDEF, PACS1, H2BC13, H2AC13,
FOSB, HOTAIR, MIR9-3HG, ERF, TNS3, PCBP1-AS1, TMEM88, TNK2-AS1, PRCC, RPS19BP1, COX4I2, RARA-AS1, H3C10, MIR3189, ZNF213-AS1, TOB1-AS1, ZDHHC7, MIR6883, TOB1, LINC01754, CEBPB-AS1, CEBPB, HM13, HOXC-AS1, CRTC2,
MARCHF10, ISOC2, ADAM15, MIR3143, H2AC12, MIDN, H2BC12, CYP24A1, MIDEAS, HOXB-AS1, CCDC85C, CIRBP-AS1, CYB5D1, MIR9-3, SULF2, RMND5B, SLC16A3, TBL1XR1, TFAP2A-AS1, FAM174B, PRDX2, LRP1, ADAMTS4, HOXC11, EEF1AKMT3,
LINC01523, EIF4B, RNU6-450P, SCARNA2, IQCJ-SCHIP1-AS1, NDUFS2, HOXB2, LINC00887, NR1D1, ARL4D, TNRC18, ARL8A, ELAPOR1, CFAP276, NRSN2-AS1, CRIP2, TNNI3, NRSN2, ERCC1, MIR6088, TMBIM1, EGOT, PTGS1, SMIM35, DNAAF3,
PPP4C, DCST1-AS1, PIM3, FIBCD1, LINC00173, MIR6821, TNK2, RNU6-1137P, PRR34, EEIG1, ZNF865, H2AC14, GSK3A, MIRLET7BHG, VEGFA, MIR21, LTBP3, PRR34-AS1, MRGBP, BCDIN3D, ERBB2, LAMTOR4, H2BC14, JTB, GPR137,
OGFR-AS1, OGFR, SLC61A1, C19orf33, MYL6B, MIR3150BHG, MARK2, N4BP3, METTL1, HMBS, RN7SL328P, CBX4, NFE2L1, JUP, TNNT1, MIR3150B, COL9A3, NELFCD, MIR4658, PLAAT2, RNU7-1, TEX14, GDF15, SCN2B, PKM,
LINC02457, PNPO, SP2-AS1, SNORD3J, PPM1D, RNU6-470P, RN7SL381P, RAD51C, SMCR2, C12orf57, MYL6, ZNF213, NAIF1, SLC25A25, NR4A1, TRAPPC14, ZNF710-AS1, VEZF1, AP2S1, ISYNA1, H4C9, RN7SL219P, LAMA5, PNMT, RNA5SP124,
H4C7, IRF2BP1, DNAAF5, IP6K3, NPW, ZNF598, CDC42BPG, H2AX, H2BC10, LBHD1, PTPN6, NOP53, SPAG9, PRKAR1B, CDCA4, MIR3190, CIC, MAP3K12, HAR1A, PPM1N, HAR1B, TARBP2, UQCC3, LINC00910, SLC6A6,
DOK1, HSPA8, HOXB-AS3, H3C8, TFAP2A, STC2, SDC4, ARRB1, SPRYD3, ZNF706, SLC2A1-DT, ZNRD2-DT, ZNRD2, SLC2A1, KRT19, WFIKKN2, HDAC3, RELL2, FAM89B, RNASEH2A, H3C7, THOC6, UBXN1, RN7SL215P, ACTB,
HCFC1R1, FIZ1, MBLAC1, PCED1B, AMIGO2, H3-4, STAT6, CLDN9, METRN, SNORD1C, FAM174C, ST3GAL4, PGAP3, GSEC, SF3B2, DLEC1, HIVEP1, H2AC11, SNHG16, MIR193B, GAL3ST3, CLDN6, SNORD1B, SNORD1A, H2BC11,
TECR, MIR378H, LINC00880, MIR6829, MIR6757, C5AR1, H2BC9, SLC6A19, LGI4, MIR3972, FXYD7, TNS2, TMEM123, HOXC8, SNORD23, MIR6513, SSR2, VGF, RNU2-4P, RHOB, DTX3, ZDHHC5, SERTAD1, ZNF628, TMPRSS4,
DIAPH1, IL27, TNFRSF12A, ANTKMT, TCAP, MIR365A, CATSPER1, RNU1-80P, MIR193BHG, MSX2, FCER1G, NPFF, CXXC5-AS1, SIAH2-AS1, SNORA57, LINC01168, LINC01166, MIR1199, CSKMT, BFSP2-AS1, IDH2, FXYD1, MIR4653, IRF2BP2, ST8SIA6,
C11orf98, RAN, MISP3, IDH2-DT, CCNL1, RNU6-1077P, TRIB3, SNORD14C, DGKZ, LINC01973, NFE2, COPZ1, ZNF524, GRK2, EHBP1L1, ARHGEF10L, SPESP1, GPATCH4, LINC01220, KRT15, NANOS3, H2BC6, NHERF2, LINC00659, AP1S1,
SYT5, RNU4-83P, SNORD14D, MIR661, MLXIP, MIR4530, CDC42EP4, CDH24, CEP95, AGAP2-AS1, CSAD, ZNF740, PLEKHG2, P2RY6, ANP32A, C2CD2L, MAPKAPK3, CXXC5, LINC01273, CISH, ZFP36, PRX, MIR3188, CDK18, BMP4,
H4C11, H2AC25, SNORD14E, ATP5F1D, ENO1-AS1, MIR5047, RTN2, SIAH2, H2BC26, MIR6076, MIR3064, PLCD3, H2BC5, JUND, FBXL16, RNU6-623P, GFOD1, UBQLN4, CYB561, ENO1, LOXL3, CAPN2, FADD, AHNAK, LINC01167,
ANO1-AS1, CSRNP1, TAF6, GFOD1-AS1, POLG2, CNPY4, VPS11, BAHCC1, RGS16, SLC6A18, LSM14B, SLC35A2, MIR4740, IER5L, PIP4K2C, DDX5, COPZ2, LAMTOR2, ACBD4, HES1, DBP, TMEM167B, RNA5SP233, CDC42BPB, TAGLN2,
ARHGEF25, PSAP, MINCR, CST6, AGAP1-IT1, NHP2, GPR84, MIR152, RNU6-471P, ABT1, KCNK15, PRR15L, NHERF1, AUP1, MIR3615, KCNK15-AS1, PTPN7, BAZ2A, RN7SL563P, TRIM17, SAE1, GALK1, CRIP1, GADD45B, ZC3H4,
PDK2, SNORA14A, H1-4, CD7, PHF19, STIM1, RNF139-DT, NIBAN2, RNF139, PCBP1, MIR6510, ZMYND11, MIR4687, CCDC57, HTRA2, NAXE, UBE2V1, MYH9, TBC1D5, LINC02361, ZNF385A, FXYD5, SECTM1, SLC60A1, CYGB,
SATB1-AS1, H3C2, RNU2-19P, RNU7-38P, PIM2, RNU6ATAC7P, TFF1, SCARB1, PHF23, NUAK2, FOXA3, ESRRA, H4C12, CLCF1, MIR4651, HOXB-AS2, MIR5093, DRAIC, TBX4, MIR4738, H2AC4, SATB1, BMF-AS1, LINC00899, GREP1,
LINC01686, UNK, CSNK1D, LINC00324, S100A10, GABARAP, GPRIN1, ZNF696, LINC01970, MIR6822, DVL2, H4C2, SYNGR3, TBX6, MIR4513, FKBP4, H3C3, SACK1A, SYMPK, SPINDOC, MIR6728, RHOG, MARCHF6, EGR3, APOA2,
SCYL1, LRP11, C1orf56, VASP, SOX12, RSBN1L, H2BC3, APTR, KRT7, LTBR, TMED10, FOXO3, ATP1B3, TTC6, PPP1R12A, PLP2, MIR193A, CCDC12, HOXC4, ARHGEF17, FOXA1, MIR26A1, PPP1R12A-AS1, RNU6-950P, H3-3B,
DCST1, RNU6-929P, DCST2, LINC01354, IL15RA, ARHGEF2, NBEAL2, COL2A1, RN7SL862P, FBXL19, FBXL19-AS1, BCAS3, RNU6-993P, RNU6-304P, TSPEAR-AS1, MUS81, C19orf67, ESYT1, RXYLT1-AS1, ZC3H10, DNAJB6, CNOT8, MIR6887, LINC01716, MIR4666A,
MAT2A, HDGF, RPS16, SLC17A7, CNOT12, TOMM6, PRKCD, FRS3, PPP1R14A, RNU6-1238P, BAD, SUPT5H, KISS1R, RAB13, HAGHL, YPEL4, CCDC78, RN7SL473P, RNU6-42P, MESP2, RERE, LINC02481, ADAMTSL4, YIF1B, MIR4725,
MIR4257, GFY, RN7SL828P, HMGN4, CATSPERZ, MIR365B, FFAR4, SRSF1, PHGR1, PTH2, MMP9, SNORD96A, DENND4B, ICAM5, EEF1AKMT4-ECE2, CD151, ALG3, TRIP10, GPR108, RPL41, MIR7111, NOXO1, GFER, PEDS1, TATDN1,
S100A11, PEDS1-UBE2V1, CDK5, GEMIN7, MARK4, MIR326, NDUFB9, LMAN1L, CLP1, RN7SL73P, LINC01270, MIR6747, CRACR2B, TEDC1, CHMP2A, LBHD2, TOMM40L, CREB3L1, HSDL1, SLC17A9, CBX2, NXPH4, EIF1AD, ITGB2-AS1, DLGAP1-AS2,
TMEM120B, MIR6791, RNU4ATAC14P, CCN5, DNAAF1, CFL1, GAL3ST4, LINC02067, ZNF771, BANF1, S100P, SLC4A2, ZNF296, PPFIA3, TFF2, PARP6, DQX1, MIR1469, LINC02099, EXOC3L4, EPHA2, C19orf73, ALDH3B1, LINC00589, MAGIX,
MLLT11, PKMYT1, CPT1A, HNRNPL, IGFBP6, ZC3H12A, LINC02489, LITATS1, RNF224, RPS3, TM7SF2, R3HDM4, KRT13, UBE2M, STKLD1, EEF1G, SURF4, HYOU1, RN7SL600P, IKZF4, RHOF, SURF1, SURF2, B4GALT3, MZF1-AS1,
ARID3A, ZMIZ1, CAMK2G, GID8, MAP1LC3B2, NDUFA8, PTPRJ-AS1, RAB25, MORN5, MIR3927, FERMT3, TM4SF19-DYNLT2B, TM4SF19, KCNN4, MCM7, FIMP1, DIDO1, KRTAP10-12, SYS1, SLC34A3, PRICKLE4, DOC2A, AP4M1, DCP2, ARID1A,
PCOLCE-AS1, MAFK, ESR1, C6orf132, CPN2, TSPAN14, HES7, KRT7-AS, RNF114, HAPLN2, MXI1, RPL10A, NR2F2-AS1, CHD2, DDIT4, BICDL2, CCDC9B, ADIPOQ-AS1, ICAM4, ACE, FASTK, SNX32, FBXL18, RNASEL, MIR6807,
SNORD15A, RN7SKP249, SHMT2, MIR5187, H4C1, FAXDC2, PRR29, NAT14, LINC01089, NOP53-AS1, BNIPL, PRRT3, MIR4688, SPATC1, ZMIZ1-AS1, LZTS2, ABALON, CHRM1, RNU6-910P, MAP1LC3B, MIR324, MIR6732, RNU7-54P, FCHSD1, ELP5,
PADI4, LINC01999, LMCD1, ALOXE3, SETD1B, MIR6881, CBARP, SLC12A5, PTK6, LINC02139, TMUB1, PARP10, GNAS-AS1, SNORD95, SAMD1, CYSRT1, LBP, RPS21, FBLN2, SNORA70E, PSD2-AS1, RNU6-418P, INTS4, LINC00677, FLNC-AS1,
DISP2, SLC12A5-AS1, ATP6V1F, VPS37C, UQCC2, MAP3K1, SNORD36C, TNFAIP2, CTSD, SIRT5, UGCG, ODC1, GRK6, SYS1-DBNDD2, TBL2, PHTF2, PLK1, CTDNEP1, GAMT, PRICKLE3, AFDN-DT, ARAP3, ATN1, CSK, PLAAT3,
AFDN, GEMIN7-AS1, PPP1R37, SNORA11B, TNFSF10, TMEM60, SNORD59A, NDOR1, SUOX, TMEM203, RNF208, SEPTIN1, MIR3616, DLG4, PCOLCE, SNORD36A, KCNK4, DPAGT1, TRMT112, PRDX5, TOR4A, RPS14, TBL3, KCNK6, PRRT3-AS1,
NDUFS8, SNORD36B, KRT86, MYNN, H3C1, STMN3, MSI2, OSBPL7, PRR29-AS1, BTG2, PELATON, RAP2B, RN7SL734P, LINC02482, DDIT4-AS1, SERTAD3, TSPEAR-AS2, RTEL1, ACTRT3, RNU6-588P, BTG2-DT, PSMB11, PRR25, MOSPD3, SCNN1A,
CA11, MIR106B, TPRN, RN7SL706P, LINC01276, ALDH16A1, ZNF764, MESP1, MIR93, PIM1, MYO18A, MIR25, NECTIN4, IQCN, CNIH2, CCDC85B, PFN3, SNORD12, FOXP4, C3, CIBAR2, ATP5F1B, AGAP3, NQO2, DSCAM-AS1,
LINC01011, TBC1D10C, RHOV, INTS5, SRSF3, SP3, ACTL10, MNT, PIH1D1, NR2F2, MIR148B, FOSL1, SNORD24, RNU6-509P, FXYD3, PLEKHF2, NECAB3, FIBP, ZFP36L1, ITGB2, SEMA4B, SORL1, SOAT2, LAMA5-AS1, RNU6-333P,
RN7SKP239, TRIM28, FBXO31, CAMK2N2, CHASERR, SNORD12B, CCM2, CSTF1, AURKA, CFAP77, NDUFS7, RN7SL346P, LINC00316, SEC14L5, SLC26A10P, YPEL3, MIR4680, PPDPF, LIN7B, TGIF2-RAB5IF, PDCD4, WEE1, MRPL14, GNG13, SCN4A,
MFRP, ARL15, PPP1R2, TFRC, MAPK13, CENPA, SLC35F6, LINC01271, TMEM63B, SRMS, FBXL15, PDCD4-AS1, SLCO4A1, RNU6-487P, RTEL1-TNFRSF6B, TUBB4B, FNDC11, CLN3, ZDHHC19, SLC51A, SNORA80B, RN7SL525P, RN7SL636P, RN7SL744P, ANKRD13D,
ZNF444, RNU6-1248P, RPL7A, HOXB3, HOXB6, COPS6, CTF1, MED22, CACNG4, RPP25L, MIR23A, RPL18, MRPL10, TERC, HDDC3, MIR2117HG, MIR1908, LRRC46, MIR203A, MIR2117, ABTB2, MIR3175, RPL35A, ADIPOQ, ACADVL,
PTP4A2, MIR1224, PYM1, LINC00656, SNORA59A, ADAMTSL4-AS1, SPHK2, WNT1, ZNF79, MIR27A, TGIF2, GANAB, MIR7113, MEX3B, PSD, KRTAP12-1, HOXB8, POLD4, MIR4645, DLGAP4-AS1, AK1, RNU6-406P, DGKA, C20orf203, RCCD1,
PNPLA2, TRIM11, TMEM198, H2BC15, LINC02028, LINC02575, MIR24-2, CTDSP1, IQSEC2, H2BC17, CHPF, MAPKAPK2, PAQR4, RN7SL79P, MIR1293, RCSD1, RNU6-430P, BCL2L1, PNKD, RNU7-26P, YIF1A, NORAD, LINC02004, CDK5RAP2, ODF1,
H2AC17, C1QTNF5, MIR26B, LRTM2, H3C12, SNORD15B, MUC1, SLC9A8, TRAM2, TTF1, AAMP, SEPTIN8, BCL7C, LINC02385, MIR4450, PALM3, LINC00592, CELF2-AS1, SPEF1, SHISA7, FXYD4, LINC02874, APOBR, DHRS3, DPP3,
KLHDC9, TRAM2-AS1, DUSP1, MIMS2, CATSPERH, VPS51, VDAC2, MIR4691, TSPEAR, FOXS1, MTA2, CNTFR, PCBP2, VAMP5, SNORD12C, SAMD11, ADCY6, BCOR, F12, H1-2, SPINT1-AS1, ARMC7, RORC, RNA5SP449, RNF151,
MIR200CHG, MIEF1, SSC5D, RNU6-940P, SSRP1, ESPL1, UNC93B1, LRRN4CL, DRC9, DSP, MIR3678, TMEM91, LMLN, CMBL, GRB2, MDK, MDM2, DAZAP1, SERPINE1, FOXP4-AS1, STXBP1, EDN2, ZNHIT2, TBC1D24, TUT1,
SPINT1, LINC01629, H2AC15, PSMB5, C20orf144, WBP1L, ITGA3, RNU4-89P, CYTH3, MIR762, EFEMP2, PLEKHA4, ROM1, RAB30, RN7SL672P, YWHAB, FOXN4, LINC02255, ASIC3, SLCO4A1-AS1, SLC19A1, PPP1R15A, IER2, RAB30-DT, EXT1,
STX10, MANCR, DCAF6, MIR200C, MPC2, GLI4, EML3, NDRG1, PPP1R3E, CTSW, MIR422A, MIR6165, SNORA78, RNA5SP146, SPNS2, CTBP2, TERF2, SNHG9, HOXC12, H1-1, RPS2, HDAC11, CLBA1, PTTG1IP, CAPN5,
RN7SKP293, PADI3, LASP1, LRCH4, RNU2-13P, KAT8, ZNFX1, TTLL9, BCL6, HDAC11-AS1, BCL2L2-PABPN1, TMEM151A, DUSP15, CENPB, GRB10, RNF168, CDC25B, RNA5SP85, ARHGEF19-AS1, COXFA4L2, LMTK3, WNT7B, SLC38A2, MIR3132, RPLP1,
PRR13, AEBP1, RREB1, IBA57, RNU6-938P, ARID3C, SP2, SACK1E, NFKB2, PPL, GSE1, ASB13, NCKAP5L, NTN3, PMVK, RNF181, MIR141, SPATA20, DSCR8, RNU7-18P, SLC25A11, RNF167, CBLC, CD55, HOMEZ,
PTGR1, RAB5B, TENT5C, RTN4RL2, PHLDA1, SAMD10, ZFAS1, DSCR4, SMUG1, IBA57-DT, PCBP2-OT1, DCTN3, PMEL, CYP46A1, TP53RK, C14orf119, BCDIN3D-AS1, MAX, MIR130A, EIF1, NME1, RNF26, LBR, RAB1B, KCTD15,
NME1-NME2, ITGA5, TGFB1, ZNF572, AGAP1, PRPF6, CLMB, RNA5SP392, DDN-AS1, TYW2, MIR4649, RNU6-994P, E2F1, PIEZO1, GP1BA, SCRN2, SNORA73B, ZNF48, SH3BP2, SNORA64, ANKRD9, C6orf62, EDN1, NEK7, RNA5SP297,
UNC45A, BCL2L2, ZNF84, FBXO24, TEAD3, ELFN1, PFKP, ADARB2, C11orf68, DRAP1, CLDN7, DDN, LINC01033, ACIN1, ATG101, TRIL, SNHG15, JADE2, HOXB5, SLC7A6, MGLL, LINC01694, POLR2L, MRFAP1L1, SBK1,
MARVELD3, PRPF19, TM4SF19-AS1, SLC26A1
